GO term: negative regulation of receptor internalization
Species: Drosophila melanogaster
Database: Gene Ontology annotations
Description: Any process that stops, prevents, or reduces the frequency, rate or extent of receptor internalization.
Identifier: GO:0002091
Synonyms: down regulation of receptor internalization; down-regulation of receptor internalization; downregulation of receptor internalization
Parent terms: is a regulation of receptor internalization; is a negative regulation of receptor-mediated endocytosis
Regulates: negatively regulates receptor internalization
Aspect: biological process
Evidence codes: IEA electronic annotation; IMP mutant phenotype

Genes annotated directly (2):
- CG15118 (uncharacterized protein): involved in, IEA
- dally (division abnormally delayed): involved in, IMP (has input tkv) PMID:38265865
